GO term: mitochondrial transcription
Species: Aspergillus nidulans FGSC A4
Database: Gene Ontology annotations
Description: The synthesis of RNA from a mitochondrial DNA template, usually by a specific mitochondrial RNA polymerase.
Identifier: GO:0006390
Synonyms: transcription from mitochondrial promoter
Parent terms: is a mitochondrial RNA metabolic process; is a DNA-templated transcription; part of mitochondrial gene expression
Aspect: biological process
Evidence codes: IBA biological aspect of ancestor

Genes annotated directly (1):
- ANIA_07609 (DNA-directed RNA polymerase): involved in, IBA
